Microphthalmia syndromic 4
Homo sapiens, Enrichr library Rare Diseases AutoRIF Gene Lists

Set type: genes associated with a disease
Resource: https://amp.pharm.mssm.edu/geneshot/

Genes (50):
- ALDH1A3 (aldehyde dehydrogenase 1 family member A3)
- ARHGAP6 (Rho GTPase activating protein 6)
- BCL6 (BCL6 transcription repressor)
- BCOR (BCL6 corepressor)
- BFSP1 (beaded filament structural protein 1)
- CAD (carbamoyl-phosphate synthetase 2, aspartate transcarbamylase, and dihydroorotase)
- CHD7 (chromodomain helicase DNA binding protein 7)
- CHRND (cholinergic receptor nicotinic delta subunit)
- CHRNG (cholinergic receptor nicotinic gamma subunit)
- COX7B (cytochrome c oxidase subunit 7B)
- CRYBA4 (crystallin beta A4)
- CRYBB1 (crystallin beta B1)
- EYA1 (EYA transcriptional coactivator and phosphatase 1)
- EYA2 (EYA transcriptional coactivator and phosphatase 2)
- EYA3 (EYA transcriptional coactivator and phosphatase 3)
- FOXE3 (forkhead box E3)
- GDF6 (growth differentiation factor 6)
- GJA8 (gap junction protein alpha 8)
- HCCS (holocytochrome c synthase)
- KMT2D (lysine methyltransferase 2D)
- LAMB3 (laminin subunit beta 3)
- MAF (MAF bZIP transcription factor)
- MFRP (membrane frizzled-related protein)
- MIP (major intrinsic protein of lens fiber)
- MITF (melanocyte inducing transcription factor)
- NAA10 (N-alpha-acetyltransferase 10, NatA catalytic subunit)
- NDP (norrin cystine knot growth factor NDP)
- NDUFB11 (NADH:ubiquinone oxidoreductase subunit B11)
- NF1 (neurofibromin 1)
- OPA1 (OPA1 mitochondrial dynamin like GTPase)
- OTC (ornithine transcarbamylase)
- OTX2 (orthodenticle homeobox 2)
- PAX6 (paired box 6)
- PDE6D (phosphodiesterase 6D)
- PITX3 (paired like homeodomain 3)
- PORCN (porcupine O-acyltransferase)
- PQBP1 (polyglutamine binding protein 1)
- PTPN11 (protein tyrosine phosphatase non-receptor type 11)
- RAX (retina and anterior neural fold homeobox)
- SAG (S-antigen visual arrestin)
- SIX4 (SIX homeobox 4)
- SIX6 (SIX homeobox 6)
- SKI (SKI proto-oncogene)
- SOX10 (SRY-box transcription factor 10)
- SOX2 (SRY-box transcription factor 2)
- SRY (sex determining region Y)
- STRA6 (signaling receptor and transporter of retinol STRA6)
- VIM (vimentin)
- VSX2 (visual system homeobox 2)
- WNT10A (Wnt family member 10A)
